microRNA set: GO0008203 cholesterol metabolic process
Species: Homo sapiens
Database: miEAA, miRWalk GO mature

microRNAs (76):
- hsa-miR-26b-3p
- hsa-miR-27a-3p
- hsa-miR-324-3p
- hsa-miR-93-3p
- hsa-miR-9-5p
- hsa-miR-340-5p
- hsa-miR-320a-3p
- hsa-miR-33a-5p
- hsa-miR-1303
- hsa-miR-141-3p
- hsa-miR-155-5p
- hsa-miR-92b-3p
- hsa-miR-744-5p
- hsa-miR-25-3p
- hsa-miR-1-3p
- hsa-miR-215-5p
- hsa-miR-106b-5p
- hsa-miR-149-5p
- hsa-miR-331-3p
- hsa-miR-324-5p
- hsa-miR-125b-5p
- hsa-miR-1260b
- hsa-miR-378a-3p
- hsa-miR-769-3p
- hsa-miR-181b-5p
- hsa-miR-1301-3p
- hsa-miR-26b-5p
- hsa-let-7e-5p
- hsa-miR-501-3p
- hsa-miR-93-5p
- hsa-miR-221-3p
- hsa-let-7c-5p
- hsa-miR-19a-3p
- hsa-miR-185-5p
- hsa-miR-484
- hsa-miR-877-5p
- hsa-miR-877-3p
- hsa-miR-21-5p
- hsa-miR-146a-5p
- hsa-miR-19b-3p
- hsa-miR-33b-5p
- hsa-miR-186-5p
- hsa-miR-128-3p
- hsa-miR-500a-3p
- hsa-miR-346
- hsa-miR-130b-3p
- hsa-miR-30a-5p
- hsa-miR-218-5p
- hsa-miR-148b-3p
- hsa-miR-34a-5p
- hsa-miR-615-3p
- hsa-miR-138-5p
- hsa-miR-548d-5p
- hsa-miR-26a-5p
- hsa-miR-24-3p
- hsa-miR-193b-3p
- hsa-miR-193a-5p
- hsa-miR-10a-5p
- hsa-miR-30b-5p
- hsa-miR-16-5p
- hsa-miR-335-5p
- hsa-miR-98-5p
- hsa-miR-192-5p
- hsa-miR-32-5p
- hsa-miR-7-5p
- hsa-miR-423-3p
- hsa-miR-365a-3p
- hsa-miR-130a-3p
- hsa-miR-28-5p
- hsa-let-7a-5p
- hsa-miR-222-3p
- hsa-miR-758-3p
- hsa-miR-92a-3p
- hsa-let-7b-5p
- hsa-miR-124-3p
- hsa-miR-1226-3p
